21-Hydroxylase Deficiency
Homo sapiens, Harmonizome dataset DisGeNET Gene-Disease Associations

Link: https://www.disgenet.org/browser/0/1/0/C0852654
Set type: disease
Association: gene-disease associations curated from genetic association studies
Measurement: genetic association by data aggregation from genome-wide association and other genetic association studies

Genes (51):
AKR1C3, AR, ARR3, BRD2, C4A, C4B, C4B_2, CAPN10, CASR, CFC1, CHD7, CRH, CSF2, CXADR, CYP11B1, CYP17A1, CYP21A2, CYP2B6, CYP2C19, CYP3A4, CYP3A7, DKK1, FPR2, GH1, GLO1,
GNRH1, GRB7, HLA-A, HLA-B, HLA-DOA, HSD17B1, HSD3B2, IDS, IGF2, IRS1, NR1I2, NR1I3, NR3C1, NR3C2, POMC, POR, PRKAR1A, REN, SPG7, SRD5A2, TNFRSF11B, TNFRSF1B, TNFSF11, TNXB, TRIM13,
TRIM27
